# AC002398

Organism: Homo sapiens
Source: miEAA, NPInter mature

microRNAs (2):
hsa-miR-193b-3p hsa-miR-744-3p
